Organism: Homo sapiens
Source: ChEA3 tissue library, other lower GI
Content: genes co-expressed with the factor in samples of this tissue

Co-expressed genes (300):
EFNB1, LRP5, FCGRT, BAHCC1, ADGRL1, SMTN, LTBP4, NECTIN1, EMILIN1, RXRA, SPEG, NFIX, H1-10, CALM3, GPR142, RAVER1, ZFPM1, FBRSL1, FOXO6, TNRC18, ZNF219, NEURL1, CIC, GRIK5, NKX2-3,
ARHGEF10L, ARHGEF18, FOXF2, FEV, PDK2, KCNH2, MYL9, ABR, HTRA3, DAB2IP, CDC42EP5, PRXL2B, KHSRP, TEF, GNA11, LTBP3, JPH2, ADGRB2, TEAD3, PRR12, PIK3R2, IL11RA, STK11, ERBB2, WNK2,
MYO18A, COL16A1, SSTR5, ITM2C, CEBPA, GNAO1, ANKRD63, SDF4, CAMK2N1, ASB2, NOP53, TMEM238, FOXP4, NRARP, PLPPR3, SBF1, BTBD17, ZNRF2P1, ARHGEF40, INSM1, SRF, RNF44, AMH, RP11-434H6.2, NTN1,
SKI, REPIN1, ZNF865, MMP15, NEURL1B, MEGF8, PHETA1, ZER1, SCN4B, RIN3, EFNA2, PDZD4, AMN, PITX1, HDAC5, CMIP, HNRNPA3P16, SYNPO, SORCS2, FOXF1, CRYBA2, MINK1, AC005014.5, MAPK3, CEP170B,
FNDC1, SEPTIN9, LAMB2, PPP2R5D, CLIP2, CDX2, RAPGEF1, SPNS2, FHL1, SRC, CRAT, SETD1B, KDM6B, IGLON5, PPP1R1A, AC009014.3, TMEM176A, CHGA, AGPAT1, CSK, FGFR4, RPL7P3, TSPAN18, ADCY5, SLC6A7,
KLHDC3, CACNA2D2, FMOD, MGAT3, TTYH3, MSNP1, MLLT1, PRRC2A, JADE2, DCHS1, MNX1, AOC3, DMPK, MLXIP, PTPRF, NUCB1, CSNK1G2, TUBB8P6, SLC39A5, SF3A1, FZD7, FBRS, C2orf72, MAN2B1, TCF3,
SLC9A3, GRK2, GPR119, ELN, ANXA6, PLEKHG6, TPM2, SETD1A, PSD, EPPK1, DAAM2, GNAI2P1, CFL1P4, EXOC3, ST14, DAGLA, MAP7D1, ADGRA2, CDHR5, HCFC1, DOK4, COL13A1, MAST3, TCF21, C1QL1,
RGMA, MIB2, HACL2, DGKZ, TMEM250, NCS1, RASD2, CNN1, MAB21L2, SNRPGP8, PRAG1, ADAMTS7, NYAP1, CIZ1, REEP6, QARS, PTPRN2, GFRA3, FOXA3, F7, IGSF9B, RP11-481K9.4, TINAGL1, FGFR3, RBM15B,
BCAR1, IRF2BPL, DHX38, OGDH, NUTM2F, AGRN, CLIC1P1, KCNQ4, METRNL, NOTCH1, PLEC, CHCHD3P1, PRDM16, COL9A3, CAVIN1, GNG8, LRRC4B, AKT1, NEUROG3, LA16C-3G11.7, BMP4, REG4, AMDHD2, PLCB3, COL2A1,
PPP1R12C, DGCR2, RP11-350D17.3, GIPC3, CTB-60B18.23, SH3GL1, RFLNA, NTN3, ACSS1, TSPAN7, NYNRIN, PI4KA, MUC2, HSPB7, FRZB, RP11-286H14.4, HPCAL1, RP11-815J4.5, AKAP1, MAPKAPK2, SFRP2, RP11-77P16.1, EEF1A1P15, SCAP, SDC3,
SLC25A23, LZTS2, CIB2, EFHD2, CASR, LASP1, TACR2, LIMS2, SFXN3, DOT1L, TMEM94, EHBP1L1, ANGPTL6, LCN9, ALDH1B1, PKD1P5, CBX6, PABPC1P10, GATA6, EPHB2, SLC25A5P8, IQSEC1, PLEKHA6, CPSF1, CTDSP1,
PADI2, GDF10, PIK3C2B, PBXIP1, DYNLL1P3, SLC45A3, INTS1, CLEC2L, EPN1, RP11-524L6.2, UCN3, RUSC2, STRN4, ARAP1, MISP, TP53I11, FURIN, RP11-467N20.7, CAMKK2, ZFAND3, ABL1, RP11-241F15.9, RAB1C, ERF, PKMP2

Transcription factor: THRA (thyroid hormone receptor alpha)
